pre-mRNA branch point binding
Danio rerio, Gene Ontology annotations

Binding to a pre-mRNA branch point sequence, located upstream of the 3' splice site.

Identifier: GO:0045131
Parent terms: is a pre-mRNA binding
Aspect: molecular function
Evidence codes: IEA electronic annotation

Genes annotated directly (1):
- sf1 (splicing factor 1): enables, IEA
